GO term: Scrib-APC-beta-catenin complex
Species: Mus musculus
Database: Gene Ontology annotations
Description: A protein complex that contains the Scribble protein (a cell polarity determinant), the tumor suppressor protein adenomatous polyposis coli (APC), and beta-catenin; may be involved in the control of cell proliferation.
Identifier: GO:0034750
Parent terms: is a protein-containing complex; part of cytoplasm
Aspect: cellular component
Evidence codes: IDA direct assay; IEA electronic annotation; ISO sequence orthology

Genes annotated directly (3):
- Apc (APC, WNT signaling pathway regulator): part of, IDA PMID:16611247
- Ctnnb1 (catenin beta 1): part of, IDA PMID:16611247
- Scrib (scribbled planar cell polarity): part of, IEA; ISO
